Organism: Mus musculus
Source: Gene Ontology annotations
Aspect: biological process
Evidence codes: ISO sequence orthology

Genes annotated directly (1):
- Zeb2 (zinc finger E-box binding homeobox 2): involved in, ISO

Further genes annotated to more specific terms (9):
Abcc8, Angpt1, Ifnb1, Ocln, Sh3gl2, Tjp1, Tjp2, Tjp3, Vegfa

GO term: regulation of blood-brain barrier permeability
Any process that modulates blood-brain barrier permeability, the quality of the blood-brain barrier that allows for a controlled passage of substances (e.g. macromolecules, small molecules, ions) into and out of the brain.
Identifier: GO:1905603
Synonyms: regulation of BBB permeability; regulation of blood/brain barrier permeability
Parent terms: is a regulation of vascular permeability; part of maintenance of blood-brain barrier
Child terms with annotated genes: negative regulation of blood-brain barrier permeability (4); positive regulation of blood-brain barrier permeability (5)
